posterior lateral line neuromast hair cell differentiation
Danio rerio, ZFIN single-gene phenotypes, by affected structure or process

The process in which a relatively unspecialized cell acquires specialized features of a posterior lateral line neuromast hair cell. (N.B. This may be development of neuromast hair cell type or a set of cell of neuromast hair cell type. This will involve the change of a cell or set of cells from one cell identity to another). Hair cells are the sensory receptors of the neuromast and are located in a portion of the neuromast called the sensory strip. Each hair cell of the neuromast is morphologically polarized as a result of the relative position of the single kinocilium and the clusters of stereocilia on its apical surface. There are approximately seven hair cells within each neuromast, with each hair cell innervated by afferent and efferent neurons.

Identifier: GO:0048923
Parent terms: is a neuromast hair cell differentiation; part of posterior lateral line neuromast development
Child terms with annotated genes: posterior lateral line neuromast hair cell development (6)
Aspect: biological process

Genes whose perturbation gives this phenotype (1):
- prnprs3 (prion protein, related sequence 3): (decreased occurrence) s356tTg + MO5-prnprs3 ZDB-PUB-141202-5

Further genes annotated to more specific terms (6):
cacna1da, cdh23, insm1a, ndrg2, s1pr2, slc17a8
